Disease: focal segmental glomerulosclerosis 2
Species: Xenopus laevis
Database: Alliance of Genome Resources disease annotations
Description: A focal segmental glomerulosclerosis that has material basis in a mutation of the TRPC6 gene on chromosome 11q22.1.
Identifier: DOID:0111129
Synonyms: FSGS2; TRPC6-RELATED CONDITION; TRPC6-RELATED DISORDERS
Parent terms: is a autosomal dominant disease; is a focal segmental glomerulosclerosis
Evidence codes: IEA electronic annotation

Associated genes (2):
- trpc6.S (transient receptor potential cation channel, subfamily C, member 6 S homeolog): implicated via orthology, IEA based on TRPC6 (Hsa)
- trpc6.L (transient receptor potential cation channel, subfamily C, member 6 L homeolog): implicated via orthology, IEA based on TRPC6 (Hsa)
